CD8 T cells, Breast
Mus musculus, singleCellBase

Papers: A bioorthogonal system reveals antitumour immune function of pyroptosis
Tissue: Breast

Markers, PMID 32188939 (4):
- Cd3g (CD3 antigen, gamma polypeptide)
- Cd8a (CD8 subunit alpha)
- Cd8b1 (CD8 subunit beta 1)
- Gzmb (granzyme B)
